# renal adenoma

Organism: Homo sapiens
Source: Alliance of Genome Resources disease annotations
Evidence codes: IEA electronic annotation

Associated genes (1):
- ATP7B (ATPase copper transporting beta): implicated via orthology, IEA based on Atp7b (Rno)

Identifier: DOID:2697
Synonyms: renal cell adenoma
Parent terms: is a kidney benign neoplasm; is a adenoma
